Gene list: Spider Hemangioma
Species: Homo sapiens
Database: Harmonizome dataset DisGeNET Gene-Disease Associations
Description: A form of telangiectasis characterized by a central elevated red dot the size of a pinhead, representing an arteriole, with numerous small blood vessels that radiate out thereby resembling the legs of a spider. Characteristically, compression of the central arteriole causes the entire lesion to blanch, and the lesion quickly refills once the compression is released. (Human Phenotype Ontology, HP_0012522)
Link: https://www.disgenet.org/browser/0/1/0/C4022867
Set type: disease
Association: gene-disease associations curated from genetic association studies
Measurement: genetic association by data aggregation from genome-wide association and other genetic association studies

Genes (4):
- MST1 (macrophage stimulating 1)
- GPR35 (G protein-coupled receptor 35)
- TCF4 (transcription factor 4)
- SLC37A4 (solute carrier family 37 member 4)
